Organism: Homo sapiens
Source: Probes & Drugs

Targets (9):
- GSK3B (glycogen synthase kinase 3 beta): inhibitor; biochemical pActivity 6.01
- CDKL5 (cyclin dependent kinase like 5): inhibitor; biochemical pActivity 5.7
- PRKCB (protein kinase C beta): biochemical pActivity 5.82
- PRKCG (protein kinase C gamma): biochemical pActivity 5.82
- GSK3A (glycogen synthase kinase 3 alpha): inhibitor; biochemical pActivity 6.03
- CLK1 (CDC like kinase 1): inhibitor; biochemical pActivity 5.82
- PAK4 (p21 (RAC1) activated kinase 4): inhibitor; biochemical pActivity 5.84
- CLK4 (CDC like kinase 4): inhibitor; biochemical pActivity 5.9
- ERN2 (endoplasmic reticulum to nucleus signaling 2): inhibitor; biochemical pActivity 5.84

Compound: RO0317452-000
